establishment of planar polarity of follicular epithelium
Canis lupus familiaris, Gene Ontology annotations

Coordinated organization of groups of cells in the plane of a follicular epithelium, such that they all orient to similar coordinates.

Identifier: GO:0042247
Parent terms: is a establishment of planar polarity; is a establishment or maintenance of polarity of follicular epithelium
Aspect: biological process
Evidence codes: IEA electronic annotation

Genes annotated directly (1):
- WDR1 (WD repeat domain 1): involved in, IEA
